# alpha-galactosidase activity

Organism: Bos taurus
Source: Gene Ontology annotations
Aspect: molecular function
Evidence codes: IBA biological aspect of ancestor; IEA electronic annotation

Catalysis of the hydrolysis of terminal, non-reducing alpha-D-galactose residues in alpha-D-galactosides, including galactose oligosaccharides, galactomannans and galactolipids.

Genes annotated directly (2):
- GLA (galactosidase alpha): enables, IEA; IBA
- NAGA (alpha-N-acetylgalactosaminidase): enables, IBA

Identifier: GO:0004557
Synonyms: melibiase activity
Parent terms: is a galactosidase activity
